Slc38a1
Mus musculus, miEAA, NPInter mature

microRNAs (2):
- mmu-miR-295-3p
- mmu-miR-383-5p
